Organism: Danio rerio
Source: Alliance of Genome Resources disease annotations
Evidence codes: IEA electronic annotation

Associated genes (2):
- gucy2f (guanylate cyclase 2F, retinal): implicated via orthology, IEA based on GUCY2D (Hsa)
- gucy2d (guanylate cyclase 2D, retinal): implicated via orthology, IEA based on GUCY2D (Hsa), Gucy2e (Mmu)

Disease: Leber congenital amaurosis 1
A Leber congenital amaurosis characterized by severe cone-rod dystrophy with photophobia, high hyperopia, and poor but stable vision with no visual improvement and that has material basis in mutation in the GUCY2D gene on chromosome 17p13.
Identifier: DOID:0110078
Synonyms: amaurosis congenita of Leber I; amaurosis congenita of Leber, type 1; CRB; LCA1; Leber congenital amaurosis, type 1
Parent terms: is a autosomal recessive disease; is a Leber congenital amaurosis
